microRNA set: regulation of mitochondrial outer membrane permeabilization involved in apoptotic signaling pathway (GO:1901028)
Species: Mus musculus
Database: miEAA, GO Annotations indirect mature

microRNAs (1):
mmu-miR-301b-3p
